Organism: Homo sapiens
Source: MSigDB 2026.2.Hs, GO biological process

Members (19):
PPP6C, AARS2, PARP1, IRGM, USP18, ENPP3, BANF1, PELI2, AKT1, LYPLAL1, SMPDL3A, SPSB3, ZDHHC18, PRKDC, PCBP2, AURKB, MIR4691, TREX1, PRMT5

Gene set: GOBP_NEGATIVE_REGULATION_OF_CGAS_STING_SIGNALING_PATHWAY
negative regulation of cGAS/STING signaling pathway
Exact source: GO:0160049
